Tumour thrombosis
Homo sapiens, DisGeNET, all sources

UMLS: C2242635
Class: Neoplastic Process

Score below 0.1, mostly text-mined (19):
AFP, ALK, ANXA4, RHOA, CDC25A, CDKN1C, CTAG1B, GPX3, SERPINB2, PAK1, PLA2G4A, SERPINB3, BAP1, DNAH17, CORO1A, SMUG1, GAS5, CTAG1A, H3P47
